Organism: Homo sapiens
Source: Harmonizome dataset HPO Gene-Disease Associations
Set type: phenotype
Association: gene-phenotype associations by mapping disease genes to disease phenotypes
Measurement: association by data aggregation

Genes (68):
- TBXAS1 (thromboxane A synthase 1)
- SBDS (SBDS ribosome maturation factor)
- SH2D1A (SH2 domain containing 1A)
- WRAP53 (WD repeat containing antisense to TP53)
- PALB2 (partner and localizer of BRCA2)
- FANCE (FA complementation group E)
- DHFR (dihydrofolate reductase)
- CD27 (CD27 molecule)
- BRIP1 (BRCA1 interacting DNA helicase 1)
- CTC1 (CST telomere replication complex component 1)
- ERCC4 (ERCC excision repair 4, endonuclease catalytic subunit)
- TNFSF11 (TNF superfamily member 11)
- FANCL (FA complementation group L)
- PCCA (propionyl-CoA carboxylase subunit alpha)
- HOXA11 (homeobox A11)
- TGFB1 (transforming growth factor beta 1)
- TINF2 (TERF1 interacting nuclear factor 2)
- ERCC6L2 (ERCC excision repair 6 like 2)
- GBA1 (glucosylceramidase beta 1)
- FANCM (FA complementation group M)
- WDR19 (WD repeat domain 19)
- FANCI (FA complementation group I)
- TERT (telomerase reverse transcriptase)
- TCN2 (transcobalamin 2)
- SRP72 (signal recognition particle 72)
- RAB40AL (RAB40A like)
- SLC46A1 (solute carrier family 46 member 1)
- MMAB (metabolism of cobalamin associated B)
- FANCG (FA complementation group G)
- IGHV4-34 (immunoglobulin heavy variable 4-34)
- LIG4 (DNA ligase 4)
- FANCF (FA complementation group F)
- BRAF (B-Raf proto-oncogene, serine/threonine kinase)
- RTEL1 (regulator of telomere elongation helicase 1)
- GFI1B (growth factor independent 1B transcriptional repressor)
- FANCD2 (FA complementation group D2)
- FANCA (FA complementation group A)
- ATR (ATR checkpoint kinase)
- NBEAL2 (neurobeachin like 2)
- PSTPIP1 (proline-serine-threonine phosphatase interacting protein 1)
- LBR (lamin B receptor)
- SCARB2 (scavenger receptor class B member 2)
- COQ2 (coenzyme Q2, polyprenyltransferase)
- TCIRG1 (T cell immune regulator 1, ATPase H+ transporting V0 subunit a3)
- USB1 (U6 snRNA biogenesis phosphodiesterase 1)
- NHP2 (NHP2 ribonucleoprotein)
- BRCA2 (BRCA2 DNA repair associated)
- MPL (MPL proto-oncogene, thrombopoietin receptor)
- RAB27A (RAB27A, member RAS oncogene family)
- SH2B3 (SH2B adaptor protein 3)
- RNASEH2A (ribonuclease H2 subunit A)
- HBB (hemoglobin subunit beta)
- JAK2 (Janus kinase 2)
- DKC1 (dyskerin pseudouridine synthase 1)
- GATA2 (GATA binding protein 2)
- LMBRD1 (LMBR1 domain containing 1)
- MMAA (metabolism of cobalamin associated A)
- NOP10 (NOP10 ribonucleoprotein)
- PCCB (propionyl-CoA carboxylase subunit beta)
- IVD (isovaleryl-CoA dehydrogenase)
- CLCN7 (Cl-/H+ antiporter 7)
- CALR (calreticulin)
- RAD51C (RAD51 paralog C)
- ITK (IL2 inducible T cell kinase)
- SLX4 (SLX4 structure-specific endonuclease subunit)
- TERC (telomerase RNA component)
- FANCB (FA complementation group B)
- FANCC (FA complementation group C)

Gene set: abnormality of multiple cell lineages in the bone marrow
Link: http://compbio.charite.de/hpoweb/showterm?id=HP:0012145
